Set: thoracoabdominal syndrome
Organism: Homo sapiens
Source: Harmonizome dataset OMIM Gene-Disease Associations
Set type: phenotype
Association: gene-phenotype associations by literature evidence for phenotype-causing gene mutations
Measurement: association by literature curation
Pentalogy of Cantrell (POC) is a lethal multiple congenital anomalies syndrome, characterized by the presence of 5 major malformations: midline supraumbilical abdominal wall defect, lower sternal defect, diaphragmatic pericardial defect, anterior diaphragmatic defect and various congenital heart malformation (see this term). Ectopia cordis, (EC) dyspnea, cyanosis and lung infections are frequent. (Orphanet Rare Disease Ontology, Orphanet_1335)
Link: http://www.omim.org/entry/313850

Genes (1):
- THAS (thoracoabdominal syndrome)
